# CYANOPINDOLOL

Organism: Homo sapiens
Source: Probes & Drugs

Targets (4):
- ADRB1 (adrenoceptor beta 1): antagonist; biochemical pActivity 10.45; cellular pActivity 9.9
- ADRB2 (adrenoceptor beta 2): cellular pActivity 9.15
- HTR1D (5-hydroxytryptamine receptor 1D): antagonist; biochemical pActivity 7.1
- HTR1B (5-hydroxytryptamine receptor 1B): antagonist; biochemical pActivity 7.66
